# 1-Phenylisatin

Organism: Homo sapiens
Source: DSigDB
Evidence: ChEMBL activity

Targets (1):
- ALDH1A1 (aldehyde dehydrogenase 1 family member A1): Potency 6309.6 nM
